ZNF30 (zinc finger protein 30)
Homo sapiens, ChEA3 tissue library, innate immunity

Content: genes co-expressed with the factor in samples of this tissue

Co-expressed genes (300):
GLDC, ZCCHC18, IGLV9-49, MOCS1, RPS5P7, NEIL2, RPL23AP61, TRAV25, IGHV3OR16-13, RAB39B, RP11-178L8.1, AASDHPPT, IGLC6, BRME1, ANKMY2, EXD2, RP11-887P2.3, GSPT2, AC004920.2, CR2, ARL6, HNRNPA1P1, OR3A2, SLC25A4, TMEM121,
IGLV2-33, BEND5, RP4-801G22.3, CLCC1, IFT70A, PGM1, AC016739.2, CH17-224D4.2, IGLV8-61, MAGEH1, IMPACT, TMED10, REN, NUDCD3, DTD1, H3P41, PAFAH1B3, TNK1, BTRC, BRD3OS, BBS2, IGLV7-43, CDS2, SNPH, RPS20P10,
ZNF404, TSN, HLTF, COPG2, ATAD1, RNF20, ZNF627, ZNF607, LANCL1, AC103563.2, TPI1P4, USP22, ARMCX2, SERPINI1, SEPTIN7, HACD3, IGHV1-3, SLC30A9, PJA1, TSPAN3, CD24P4, GCSH, ALKBH8, RP11-366M4.2, ENOPH1,
TMEM14A, TTLL1, RP11-221H10.2, FTLP12, KLHL7, AMIGO1, HNRNPA1P32, PIP4K2B, BACE1, GPAM, SEPTIN2, PDIK1L, CDC42BPB, ZFP90, MACIR, RP11-147K6.1, RP11-1180F24.3, SPDYE13, RP1-232L24.2, B4GAT1, IGHV3-36, WDR54, ZSWIM5, PJA2, RPL23AP16,
PARP2, AP2B1, LNPK, LDOC1, RP11-478C6.4, DOCK1, RETREG1, NAP1L4, ZNF519P4, ZNF181, ATL1, HSF5, ZNF334, G3BP2, SCOC, TMCC1, STARD7, CD24, STRADB, SET, ACBD5, ZNF74, ZNF606, IGLV3-22, SARAF,
SPIN1, BCRP5, HCG22, AC114755.5, TCAF1, CLCN3, CBX1, SNX18P5, EXOC5, SEPTIN11, SNAPC3, DHX40, MAP9, SORT1, UACA, MAGED2, ENPP7, PNMA8A, MRFAP1L1, ARMCX3, ABCD3, ALKBH5, OR7E13P, LDB2, HMGB1P30,
ZNF354C, KLHDC2, SNRPN, PNMA8B, IGLV3-25, DIPK1B, DBIP1, RP1-232L24.1, VTA1, CETN3, NUDCD2, BCKDHB, HEMK2, IGKV1D-39, GET1, RPL12P30, RP11-346M5.1, PGK1, ABCB6, RP11-291H24.1, ZNF664, MAGEE1, IGHV4-4, RPL36P18, TMTC4,
CASD1, IGKV2-18, B3GALNT1, CETN2, CTD-2503O16.3, TM9SF3, HTATSF1, KIF3A, RLN2, DDX11L8, UFSP2, PROS1, CMAS, IGHV3-49, RP11-397D21.1, AC096579.13, PTPRM, RAB9B, KIFAP3, CEP290, LGR4, INHBC, FAM86JP, ENO1, RPL7P53,
AMOTL1, RTN3, EID1, GSTA4, RPL23AP28, ZMYND11, FHL1, SCAMP1, CHST10, ANKRD46, RP11-566K19.11, TTC3, SOBP, HMGN1, GPN3P1, MMUT, GPRASP2, ZNF229, GLOD4, IGHV2-26, RAD17, BEX2, SCRN3, NCBP2, IGHV1-2,
IFT140, GPR25, LIX1L, CPE, DZIP3, NUDT11, CBY1, SPAST, TBC1D24, CASTOR3P, RALGPS1, DAP3P2, PNMA1, CCDC102B, SCRN1, ZNF770, FNBP1L, TMEM263, ZNF558, SEMA6C, ZNF287, NAP1L5, CTD-2555K7.1, DYNLL2, MCF2L,
ABCA3, NGRN, ARHGAP35, ZNF772, FAM162A, SPECC1L, IGKV1-5, ACTG1, YWHAH, FAM171A1, KBTBD7, SLC12A2, RP11-74B21.1, ADAM23, MAGEF1, RCN2, AGAP1, PSPH, IGDCC4, SGCB, SERINC1, RP11-382A20.3, ANK2, CDH2, FEZ1,
MOXD1, IGLJ2, KIF26B, RAB6A, MYH10, AP000275.65, AC002553.4, DIP2C, MORN4, NAP1L3, DPYSL2, NDFIP1, NAP1L2, CRMP1, CAMK2D, AMACR, SPRY1, CAMLG, ZNF25, DCLK2, KIAA0408, MOCS2, DENND2B, ADD1, IGHV3-41
